Organism: Homo sapiens
Source: ChEA3 tissue library, lymphatic
Content: genes co-expressed with the factor in samples of this tissue

Co-expressed genes (300):
TRGV5, LY6K, KRT18P62, RP11-345F18.1, COL25A1, MEIS3P1, DNASE1L2, WNT5A, TENT5D, ECM1, MEIS3P2, CTD-2587H24.4, RTL3, F3, CHSY3, VGF, SLC16A8, FGFR1, CRYGD, RTN4RL1, TRDV1, TRNP1, TWIST1, SLC20A1, AOX1,
PFN2, PRYP1, XKRY, CA1, HOXC8, ELOVL3, FOXL1, PKD1, TMEM179, RP11-357E16.1, KIAA1755, FN1, ALX1, BTG4, CDKN2A, RP11-748L13.7, IGFN1, IRX5, PCOLCE, LARP6, DLX1, HOXA10, AC002519.6, BTC, CTC-281F24.5,
HBD, ENDOU, FZD2, LGALS3BP, ODAD2P1, AC007742.3, ELOCP26, RAB44, CTD-2545G14.7, YAP1P1, NBPF4, IGHJ2P, IQSEC3, ITGA5, RPL7L1P8, MT2A, UCN2, COL1A2, BDNF, C14orf180, CTSB, NPTX2, SOX2, PCDHGA12, CA3,
CDK2, TIMP1, COL5A2, RP11-219A15.1, PRICKLE2, RP11-114F3.2, CLEC11A, ADIPOQ, NXF3, RPL22P5, SNAP25, EXTL2, ZNF560, TFAP2A, RPL29P23, MAPK15, LMO7DN, LPAR3, ARSI, RHOXF1P1, GJB4, NLRP3P1, KCNE2, RARRES2P1, RP11-1221G12.2,
PCDHGC5, RP11-502M1.1, IFI6, AC004870.5, OR3A3, SMIM21, BMP1, RP11-432I13.5, LY6L, RP11-1396O13.1, IGFBP2, MAZ, MCRIP2P1, PLOD2, CCDC33, LGALS9C, XKRYP7, AC092573.2, TRAV8-5, FOXD1, SLC45A2, PRSS33, PRMT5, NDUFA5P10, LDC1P,
HCG9P5, IRX1, HOXB2, CTB-60B18.10, CDKN2B, TMEM61, HNRNPLP2, AMOTL1, RP11-403F21.4, RP11-157F24.1, ANKRD36P1, FAM25A, PHKG1P1, CXorf49, CXorf49B, RP11-495P10.9, NAB2, RP11-794P6.2, MLC1, RP11-402P6.9, TRAJ54, TRAJ53, CPHL1P, HSPA8, OR7E106P,
FGF10, OR10G2, MUC22, TRDJ2, CTD-2104P17.1, RP11-747H12.3, AC007389.1, CH507-216K13.1, DEFT1P2, CYP4F32P, AC018892.3, RP11-495P10.4, ENPP7P14, TMEM59L, KLF17P2, RP11-529A4.4, SERPINH1, SPINK7, CDKN2C, PEG10, GKN3P, CBR3, PRSS3P3, ALG1L9P, RNASE7,
PLEKHA4, ENPP7P2, DEFA10P, RP11-294C11.3, CTC-344H19.6, AGAP13P, SYNPR, TRBV27, TRBV11-1, RP11-119F19.4, NKX2-1, OR5E1P, CNIH2, NIBAN2, C1QTNF9, RP13-16H11.9, PRY, EYA4, ANTXRLP1, OR10R3P, RHOBTB3, AC093063.2, RP11-404O13.4, RP11-81A22.5, RP5-875O13.6,
RP11-346J10.2, LOXL2, AC090958.5, CPA4, SHC1, OR1D3P, RP11-613H2.1, GBX1, RP11-100G15.10, CYP1B1, TRBV11-3, KRT128P, AC007365.4, FAM25BP, LY6E, RP6-24A23.6, GREP1, OR10R2, RP11-815J4.6, ENPP7P7, DPPA2P4, ANKRD20A7P, CDY5P, CDY9P, SFTA3,
EHBP1, SALL2, GCK, RP11-15B24.3, FBN2, POGLUT3, CLSTN2, PTGES, NCBP2L, MS4A15, IL36R, CALML3, WLS, PRR13P2, HMGN2P28, LGALS17A, YAP1, AC090774.2, CDX1, KLF8P1, AC010731.4, XXBAC-B33L19.15, TG, TEX15, RP11-141C7.5,
RP1-73A14.1, ACSM5P1, CDRT15P14, ANKRD20A18P, AC027612.6, RGMB, OVOL1, CERS6, MED28P7, DLG4, RP11-645C24.4, KRTAP5-11, MYL6B, TRAV8-3, RP11-248C1.3, NFATC3, PPP2R2D, FZD1, NLGN2, GGTLC4P, FMN2, ANKRD62P1, ADIRF, IGHVII-44-2, ANTXRL,
LIAT1, RP11-402P6.13, TRPC3, CCL27, RP11-89K11.1, FKBP4, FAM86FP, HBB, RP11-551L14.8, P3H3, TPBG, HAUS4, OR52V1P, RP11-451G4.2, QPCT, KCNIP2, SATB2, AC131097.4, GPC1, DUXAP6, PTH, ECEL1P2, ANKFN1, KRT13, FAM86HP

Transcription factor: FOXD3 (forkhead box D3)
